ZNF221 (zinc finger protein 221)
Homo sapiens, ChEA3 tissue library, urinary

Content: genes co-expressed with the factor in samples of this tissue

Co-expressed genes (300):
ZNF227, AC005307.3, ADGRV1, TASOR2, MDN1, ZNF711, RIF1, KLHL15, ZNF45, ZNF226, ADAMTS20, TRMT11, FBXL21P, BRCA2, ZNF155, ZFP30, RANBP2, PHIP, MACF1, KNTC1, ASCC3, FANCM, BRIP1, USP45, RFX6,
USP32P2, RBM15, YTHDC2, DOP1A, NUP155, XPO4, CCDC144BP, ZNF529, VWDE, PRKDC, CPLANE1, RTTN, SACS, ZNF224, PDCD11, IRS4, MED12L, DST, GPR151, DGKE, ZDBF2, CEP350, DPY19L3, CEP295, RP11-313C15.2,
NOL4, FANCB, REV3L, RLIM, ZNF780B, ZNF607, TPP2, MTMR7, RBM22P4, TBX18, ZNF234, SAMM50P1, UBE3D, ZNF543, TAS2R15P, KNL1, RP11-1152B5.1, RANBP17, CHD8, LONRF2, EDRF1, VWC2L, MMS22L, NUP58, ALMS1,
RNGTT, ZNF8-ERVK3-1, RP11-478B11.2, NR2C1, APC, ZNF283, ZNF460, ZNF507, ZNF594, RP11-673D15.9, EFL1P1, ANAPC1, MCM9, HELLS, NCR3LG1, HELZ, DICER1, PANK3, GEN1, CCNT1, CHD1, CEP83, BTAF1, ZNF780A, PHF3,
NAA25, SLF1, ZNF573, ZNF181, CTC-471F3.5, ZNF461, MRPS30, PARPBP, MPHOSPH9, TAS2R64P, CENPF, ASPM, PRPF39, FANCD2, SMCHD1, ATAD2, USP37, PRP4K, VPS13A, HAUS1P3, DUTP2, GTF3C3, ZNF451, ICE1, LAP3P1,
ZNF207, SASS6, POLA1, SCAND3P1, FAT3, TBC1D32, WDR33, ZNF567, ALG10B, LRP1B, AC117947.1, ZNF678, SPTBN1, NHLRC2, ZGRF1, CEP192, PTCD3, SACK1A, CCDC18, RFC3, KDM5A, MCOLN3, RP11-486G15.1, HACE1, MGA,
FAM184A, ZSCAN12, NIN, TUBE1, OR7H2P, NSD1, G2E3, RICTOR, CTNNB1, ZNF420, THOC1, RAD18, UTP20, ZBTB24, SYCP2L, TAS2R14, DCP2, KIF20B, SYNE2, EPHA7, FIRRM, SYT9, BIRC6, ZNF546, RP11-315D16.2,
TRIM9, RP11-491H9.3, TAS2R50, USP9X, TCERG1, TPR, COCH, FZD3, FAM106DP, TAS2R63P, KRR1, FRMPD4, EIF4A1, CEP57L1, SRSF1, POLQ, RGPD8, ZNF180, AFG2A, FAM135A, ZNF260, KCNG3, NUDT19P4, PMCH, WDR36,
TAF2, CREBZF, RP11-491H9.4, SGTB, TNPO1, ZNF284, GREB1L, MAP3K7, LIG3, FAXC, GARIN6, ZBTB37, MON2, ANKRD36C, ATG2B, AKAP5, DYNC1H1, TAS2R20, ZYG11A, AKR7A2P1, NDUFB11P1, GJA1P1, METTL3, PUS7L, MKI67,
ZNF749, RP11-160A9.3, ERI2, GPR63, MCOLN2, CCDC150, ZNF235, ETNK1, ZNF790, KBTBD6, GYG1P2, TEX15, RAPGEF6, MTX3, GPR135, RP11-210N13.1, RP6-24A23.6, RP11-288K12.1, ZNF225, UBA2, CCDC138, TAS2R19, SRSF10, SCML1, ZSCAN23,
INTS2, ZNF772, GNL3L, DDX55, AQR, ZFYVE16, ATP11C, FAM106A, PHB1P13, PCNX1, ANKRD36, TTF2, ZNF30, ZNF544, BLM, POLR3E, RP11-564D11.3, CPAP, CACNB4, PIKFYVE, RNF133, NOC3L, RPS15AP11, STXBP4, DNA2,
RNF217, TOGARAM1, THADA, ATAD5, TMPO, ANKRD26, CEP290, ANAPC5, CEP152, FASTKD1, PRPF40A, RP11-22B23.1, ZNF530, HUWE1, ZNF417, SLC2A3P4, CHML, IBTK, MED23, SHPRH, ZBTB40, TXNDC16, DDX52, CENPE, AL133244.1
